Organism: Bos taurus
Source: Gene Ontology annotations
Aspect: biological process
Evidence codes: IEA electronic annotation

Genes annotated directly (3):
- LOC101905399 (dual specificity mitogen-activated protein kinase kinase 1-like): involved in, IEA
- MAP2K1 (mitogen-activated protein kinase kinase 1): involved in, IEA
- MAP2K2 (mitogen-activated protein kinase kinase 2): involved in, IEA

GO term: regulation of Golgi inheritance
Any process that modulates the rate, frequency or extent of Golgi inheritance. Golgi inheritance is the partitioning of Golgi apparatus between daughter cells at cell division.
Identifier: GO:0090170
Parent terms: is a regulation of Golgi organization
Regulates: regulates Golgi inheritance
